# SK-MM-2

Organism: Homo sapiens
Source: Harmonizome dataset COSMIC Cell Line Gene CNV Profiles
Set type: cell line
Association: gene-cell line associations by copy number variation of gene across cell lines
Measurement: copy number variation by microarray

High copy number (43):
ALPK2, MALT1, ZNF532, NEDD4L, MIR3591, OACYLP, MIR122, RAX, NARS1, GRP, LOC100505474, ST8SIA3, BOD1L2, CPLX4, ATP8B1, LMAN1, MC4R, CCBE1, SEC11C, LINC-ROR, ONECUT2, TXNL1, PMAIP1, WDR7, FECH,
CDH20, LOC100505549, PIGN, ZCCHC2, TNFRSF11A, LOC100996669, RNF152, RELCH, PHLPP1, SERPINB3, SERPINB13, SERPINB5, SERPINB4, SERPINB11, SERPINB12, KDSR, BCL2, VPS4B

Low copy number (12):
CYB5D2 ANKFY1 UBE2G1 ZZEF1 ANKRD11 APOBEC3A_B APOBEC3B FAF1 CDKN2C OR52N5 OR52N1 BTNL3
